Organism: Mus musculus
Source: Enrichr library MGI Mammalian Phenotype 2017
Set type: genes associated with a phenotype

Genes (14):
Srpx Fah Ahr Tnk1 Ccng1 Socs1 Cdc20 Sav1 Rbm38 Cat Brca1 Fancm Aurka Acox1

Gene list: MP:0010264 increased hepatoma incidence
